MAFK
Homo sapiens, Enrichr library Transcription Factor PPIs

Set type: proteins that physically interact with the named protein or belong to its complex

Genes (19):
BACH2, NR4A3, HDAC2, NFE2L1, UBC, TP53, HIF1A, ASH2L, BACH1, NRF1, CREBBP, HDAC1, SUMO2, RELA, HDAC3, NFE2L2, HOXD12, NFE2, MARS1
